Organism: Homo sapiens
Source: Harmonizome dataset HMDB Metabolites of Enzymes
Set type: metabolite
Association: protein-metabolite associations by manual literature curation
Measurement: association by literature curation

Genes (77):
PLSCR4, PCTP, ABCB4, LCAT, PLA2G4F, PLA2G2D, PITPNM2, PLA2G15, CEPT1, ATP8A1, SGMS1, PLB1, PLA2G2E, PCYT1B, ATP11B, PLA2G4E, CHKA, PLA2G6, PEBP4, PLA2G2C, PLA2G1B, PNPLA6, LPCAT2, PTDSS1, PITPNA,
PLA2G5, PITPNM3, ATP8B4, PLCD3, PLA2G12B, PLD2, ATP8A2, ATP8B2, CHPT1, PLA2G10, PEBP1, PITPNM1, PLD1, PITPNB, PLSCR2, PLA2G2A, PLSCR5, LPCAT3, PLA2G12A, PLSCR1, ATP11C, ATP8B3, PLA2G4D, ATP11A, PLD4,
LRAT, SCGB1A1, LYPLA2, PLA2G3, PCYT1A, PLD6, SGMS2, BDH1, PLA2G4B, LPCAT1, PLTP, MOGAT2, ATP9A, PLSCR3, ATP10B, PLA2G4C, APOA5, CLC, ARFGAP1, PEMT, PLA2G4A, ATP10A, LYPLA1, PLD3, ATP10D,
PLA2G2F, ATP8B1

Gene list: PC(18:4(6Z,9Z,12Z,15Z)/20:1(11Z))
Link: http://www.hmdb.ca/metabolites/HMDB08242
